Organism: Rattus norvegicus
Source: miEAA, GO Annotations indirect mature

microRNAs (1):
- rno-miR-378a-3p

microRNA set: regulation of nucleic acid-templated transcription (GO:1903506)
